Organism: Homo sapiens
Source: miEAA, NPInter precursor

microRNAs (1):
hsa-mir-150

microRNA set: NONHSAG046846
